# TMEM39A

Organism: Homo sapiens
Source: miEAA, NPInter precursor

microRNAs (3):
hsa-mir-148b, hsa-mir-6807, hsa-mir-148a
